Cryptotis mexicanus: curated Gene Ontology annotations
Source: UniProt-GOA
Evidence codes: ISS sequence or structural similarity

mitochondrial inner membrane (cellular component, GO:0005743)
- MT-CYB (Cytochrome b): located in, ISS
